hodgkinreedsternberg
Homo sapiens, Harmonizome dataset GeneRIF Biological Term Annotations

Set type: biological term
Association: gene-biological term associations from literature-supported statements describing functions of genes
Measurement: association by literature curation

Genes (12):
- CADM1 (cell adhesion molecule 1)
- CFLAR (CASP8 and FADD like apoptosis regulator)
- FAS (Fas cell surface death receptor)
- HLA-G (major histocompatibility complex, class I, G)
- ID2 (inhibitor of DNA binding 2)
- MMP9 (matrix metallopeptidase 9)
- NFKB1 (nuclear factor kappa B subunit 1)
- NGF (nerve growth factor)
- NTRK1 (neurotrophic receptor tyrosine kinase 1)
- PRDM1 (PR/SET domain 1)
- S1PR1 (sphingosine-1-phosphate receptor 1)
- TNFRSF8 (TNF receptor superfamily member 8)
